spermathecal cell
Caenorhabditis elegans, Alliance of Genome Resources curated wild-type expression

cell of the hermaphrodite spermatheca.

Identifier: WBbt:0007816
Parent terms: is a hermaphrodite somatic gonadal cell

Genes expressed here (4):
- ets-10 (ETS class transcription factor): (L4 larva Ce, in situ reporter) PMID:31242447; (adult Ce, in situ reporter) PMID:31242447
- spv-1 (F-BAR domain-containing protein;Spermathecal Physiology Variant): (Nematoda Life Stage, in situ reporter) PMID:25532891
- pkc-3 (Protein kinase C-like 3): (Nematoda Life Stage, immunohistochemistry) PMID:9422779; (Nematoda Life Stage, in situ reporter) PMID:32005655
- lgl-1 (Lethal giant larvae homologue 2 domain-containing protein): (Nematoda Life Stage, expression assay) PMID:32005655
